Ras protein signal transduction
Mus musculus, miEAA, miRPathDB GO Biological process mature

microRNAs (7):
mmu-miR-186-5p, mmu-miR-466c-5p, mmu-miR-466b-5p, mmu-miR-466o-5p, mmu-miR-142a-5p, mmu-miR-3073a-3p, mmu-miR-3093-5p
